# gastric mucosal hypertrophy

Organism: Rattus norvegicus
Source: Rat Genome Database disease ontology annotations
Evidence codes: ISO sequence orthology

GASTRITIS with HYPERTROPHY of the GASTRIC MUCOSA. It is characterized by giant gastric folds, diminished acid secretion, excessive MUCUS secretion, and HYPOPROTEINEMIA. Symptoms include VOMITING; DIARRHEA; and WEIGHT LOSS.

Genes annotated directly (1):
- Atp4b (ATPase H+/K+ transporting subunit beta): ISO PMID:20476858

Identifier: DOID:8757
Synonyms: familial giant hypertrophic gastritis; Giant Hypertrophic Gastritis; giant rugal hypertrophy of stomach; hypertrophic gastritis; hypertrophic gastropathy; Menetrier's disease
Parent terms: is a gastritis
